Organism: Rattus norvegicus
Source: Alliance of Genome Resources disease annotations
Evidence codes: IEA electronic annotation

Associated genes (1):
- Crb2 (crumbs cell polarity complex component 2): implicated via orthology, IEA based on CRB2 (Hsa)

Disease: ventriculomegaly - cystic kidney disease
A syndrome characterized by onset in utero of dilated cerebral ventricles and microscopic renal tubular cysts that has material basis in homozygous or compound heterozygous mutation in the CRB2 gene on chromosome 9q33.3.
Identifier: DOID:0111625
Synonyms: congenital nephrosis-cerebral ventriculomegaly syndrome; cystic kidney disease with ventriculomegaly; VMCKD
Parent terms: is a autosomal recessive disease; is a hydrocephalus; is a syndrome; is a cystic kidney disease; is a Ventriculomegaly
